Gene list: PMC9899484-LSA-2022-01692 TableS2.xlsx-UP Regulated Proteins-480 Elements Included Exclusively In Up Proteins UT-SCC12A siDKC1
Species: Homo sapiens
Database: Enrichr library Rummagene signatures
Study: PMC9899484
Set type: gene sets mined from supplementary tables of open-access papers
Resource: https://rummagene.com/

Labelled up (489):
EPN2, ELP3, HNRNPH3, VSNL1, ATL3, KIFAP3, PTPRE, RPL36A, TUBB6, CHORDC1, ACADVL, PITRM1, TOR1AIP2, ZNF124, PRKAB1, HIP1R, ISG20L2, SKIC3, STX12, PHLDB2, ARFGAP1, COPS6, GART, ADK, ATP2B4,
OSMR, OTUD4, EIF3B, ARHGEF2, GIT2, NECAP2, CLSTN1, FBLIM1, CORO1C, TRIM51G, UBA6, ASPM, PPFIA1, APP, NT5E, GTF2H2, LARP6, SEC62, KYNU, SHFL, CTSL, TCIRG1, LRPAP1, COL7A1, STUB1,
ALG13, VASP, CTTN, TMEM40, ACBD5, MICAL2, AKR1B10, MACROD1, FST, WASHC5, KCTD12, SLC12A7, OGT, SLK, PTGS2, SLC4A7, LRRFIP1, EIF6, SLC25A10, PRKAA1, DDX17, CDH3, CEMIP2, EIF2D, NT5C3B,
MYL6, ITGA6, SCRIB, COL17A1, SCNN1G, UGDH, ARMC8, LAMB1, MBTPS2, KRT8, POP7, MYOF, SLC27A4, PSMC3, EIF4G2, MTAP, EIF4A1, TNFRSF10B, RPS27L, TNFRSF10A, PPP6R3, GLG1, RAI14, CMC2, CHPF,
RIMBP3, INF2, EWSR1, ZBTB25, RPL7L1, EIF5, GTPBP2, DVL1, RPL9, PTPRF, FTH1, SRP72, ECPAS, TMEM126A, ICAM1, OCEL1, INHBA, LLGL1, SCYL1, TRIM49C, EREG, AREG, TCEA1, DARS1, VCP,
TRIM49D1, TTF2, TRIM51, SFXN1, TMEM154, DBNL, SLC75A1, PTBP3, PYGL, UBE2Q1, GTPBP6, VARS1, MEAK7, TSR1, FERMT1, JUND, PGLS, MRPS28, LCMT1, UNC45B, AP2A1, DHRS4, RAB32, XRN2, IDE,
IGFBP7, WASHC2C, SLFN5, OXSR1, ATAD3C, ZNF136, TGM2, TAP1, AACS, LDHA, CCDC88C, RAB34, DIS3L2, IARS2, JSRP1, ARFGEF3, DHRS9, PPM1F, PDCD6IP, SNX12, XDH, ITGB4, FADS3, SERPINH1, ERP44,
CALD1, RRP15, FLNC, PRUNE2, SRPK1, LRPPRC, ERGIC1, ERO1A, IQGAP1, VPS50, CHMP7, VPS45, CDK5RAP1, TUBGCP5, ANXA3, TRIM49, GJB3, MAPK9, ACACA, TINAGL1, RPL36AL, RABGAP1, PPP4R1, TRIP10, PLXNB2,
IL1B, SDAD1, NDRG1, GTF2H2C, SOWAHC, TAOK1, ZC3H7A, SPATS2L, GFUS, RRP12, FTL, QTRT1, SFN, NCEH1, ENPP7, STAU2, GTF2H2C_2, GEMIN4, CD44, PUM1, PNPT1, MRPL13, METTL2B, MANSC1, ITGA2,
TUT7, LAMC2, CSRP2, OBSCN, INPP4B, ANAPC7, B2M, MVP, GPS1, OTUB2, IGF2BP2, TIMP2, HNRNPA3, WFDC2, MUC4, TSG101, NEK9, SORD, RETSAT, SCFD1, AKR1B15, TRIM64B, SH3KBP1, LAMA3, TJP1,
LAMB3, ZDHHC2, CERT1, RTTN, NRG1, PHF23, PEX19, OGDH, IPO4, SLC4A2, SIN3B, STX18, ITGA3, SMCHD1, DHRS4L2, SELENOS, TRIM49D2, MTA3, FBH1, SEC14L2, ZNF670, DHPS, PDLIM4, CSE1L, ANXA2P2,
CDC16, TTC19, ACOT9, ADAM17, DCTN1, ITGB1, ADD3, PSMD13, PSME4, PNKP, ARHGEF7, PC, NIT1, EHBP1, PCYT1A, ALDH7A1, ATAD3A, RIMBP3B, GBF1, LRRIQ1, GFER, SNAP23, PYGB, SFT2D2, APEH,
PGM3, WNT1, MYO1C, ACTN4, CRYAB, PMPCB, PWP1, PSMC2, MTX1, TMEM80, FLNB, STK10, MAPK1, PPP1R13L, CDC42BPB, CTH, FDXR, NIBAN2, ZFC3H1, RILPL1, OPTN, SQSTM1, ACSL3, POLD4, CDCP1,
PROCA1, SFPQ, RPP30, ARHGAP1, ALDH9A1, KARS1, PSMC5, PMM2, LIMD1, PRKDC, EXOSC8, DVL1P1, EFCAB11, RHOB, UQCRC2, SLC25A32, CTSV, RRP1, ANXA13, CAP1, MNAT1, LONP1, DFFA, COPS2, ELP2,
WNK1, CCDC9B, NXF1, LIPH, EPS8L2, ARHGAP5, AMPD3, ACY1, ACLY, MAP7D1, FAM114A2, CTTNBP2NL, MIPEP, MAP1LC3B2, CCDC50, TRIM64C, SNX1, COL25A1, XAB2, CPLANE1, NUP35, OR1M1, DHRS4L1, DNM1L, GLYR1,
FHOD1, SRRT, TNFRSF10D, TMX2, EIF3E, ANXA2, STAT2, OLA1, RTKN, LDLR, SLC25A3, JPT2, SDCBP, LIMA1, UBAP2, TNNC1, GYS1, URB2, ITPR2, AXL, PRMT1, CPNE1, BAIAP2, RNF149, MAPK13,
EPHA2, LAMC1, PRKRA, ZNRF2, ATAD3B, PDLIM7, TRIM43B, GALE, MAP2K1, FKBP9, CTNND1, HSPA5, HARS2, AKR1B1, AP2S1, WASHC2A, UPP1, RIMBP3C, NAA35, CAD, METTL2A, DDX46, UBN1, TUFM, SHKBP1,
NSUN2, NCAPD3, MAP1LC3B, FLNA, MINK1, UQCC6, DLD, TRIM64, CAPG, MIPOL1, ISG20, COX6B1, ADSL, ADPGK, CD59, MYH9, PLCB3, TXNRD1, SENP1, TRMT1, PTPN12, QRSL1, BSG, TSSK3, SNX18,
HSPA9, OCIAD2, SQOR, TPM1, GSDME, PXN, SLC38A2, SERPINB5, FOSL1, TUBB2A, AFAP1L2, PRDX6, GAK, HNRNPD, SLPI, HYOU1, HYDIN, CYCS, SND1, RETREG3, TRIM77, F11R, KLC3, TRIM43, CD40,
PIN4, TYMP, NIT2, ARAP1, SLC29A2, PSMC6, EXOSC1, UBA5, TRIM49B, GDPD3, EGFR, LYPD3, MSN, TNFRSF10C
